# apoptotic process in response to mitochondrial fragmentation

Organism: Macaca mulatta
Source: Gene Ontology annotations
Aspect: biological process
Evidence codes: IEA electronic annotation

Any apoptotic process that occurs as a result of mitochondrial fragmentation.

Genes annotated directly (1):
- BNIP1 (BCL2 interacting protein 1): involved in, IEA

Identifier: GO:0140208
Synonyms: apoptosis in response to mitochondrial fragmentation
Parent terms: is a apoptotic process
